Organism: Homo sapiens
Source: miEAA, miRTarBase mature

microRNAs (84):
hsa-miR-103a-2-5p, hsa-miR-106a-3p, hsa-miR-1207-5p, hsa-miR-1224-5p, hsa-miR-1237-3p, hsa-miR-1265, hsa-miR-1267, hsa-miR-128-3p, hsa-miR-129-5p, hsa-miR-1304-5p, hsa-miR-130b-5p, hsa-miR-155-5p, hsa-miR-192-3p, hsa-miR-211-5p, hsa-miR-2115-3p, hsa-miR-2116-5p, hsa-miR-216a-3p, hsa-miR-22-5p, hsa-miR-3120-5p, hsa-miR-3128, hsa-miR-3147, hsa-miR-3171, hsa-miR-3182, hsa-miR-3191-5p, hsa-miR-326,
hsa-miR-330-5p, hsa-miR-361-5p, hsa-miR-3613-3p, hsa-miR-3614-3p, hsa-miR-367-5p, hsa-miR-3671, hsa-miR-3680-3p, hsa-miR-3681-3p, hsa-miR-377-3p, hsa-miR-3915, hsa-miR-3928-3p, hsa-miR-4328, hsa-miR-4425, hsa-miR-450a-1-3p, hsa-miR-4652-3p, hsa-miR-4666b, hsa-miR-4677-5p, hsa-miR-4684-3p, hsa-miR-4689, hsa-miR-4720-5p, hsa-miR-4736, hsa-miR-4743-3p, hsa-miR-4747-5p, hsa-miR-4753-3p, hsa-miR-4763-3p,
hsa-miR-4776-3p, hsa-miR-4799-3p, hsa-miR-5011-3p, hsa-miR-518c-5p, hsa-miR-5196-5p, hsa-miR-548ao-5p, hsa-miR-548ax, hsa-miR-5582-3p, hsa-miR-5585-5p, hsa-miR-5588-5p, hsa-miR-5692a, hsa-miR-593-3p, hsa-miR-607, hsa-miR-6076, hsa-miR-6764-3p, hsa-miR-6797-3p, hsa-miR-6814-5p, hsa-miR-6817-3p, hsa-miR-6818-3p, hsa-miR-6824-3p, hsa-miR-6844, hsa-miR-6846-3p, hsa-miR-6858-5p, hsa-miR-6873-3p, hsa-miR-6888-3p,
hsa-miR-6895-3p, hsa-miR-7110-3p, hsa-miR-7150, hsa-miR-7843-3p, hsa-miR-7849-3p, hsa-miR-8055, hsa-miR-8066, hsa-miR-8485, hsa-miR-942-5p

microRNA set: PDE3A
